Gene set: rectal cell line
Species: Homo sapiens
Database: Harmonizome dataset TISSUES Text-mining Tissue Protein Expression Evidence Scores
Set type: tissue
Association: protein-tissue associations from automated text-mining of biomedical literature
Measurement: association by text-mining

Genes (1642):
ABCB1, CALCOCO2, CASP3, TP53, SI, CDH1, OCLN, AKT1, BAX, TOP1, CCND1, TYMS, TJP1, PTGS2, ANXA5, CDKN1A, TNFSF10, MUC2, HRAS, KRAS, NRAS, BIRC5, ABCG2, CASP8, CDX2,
EGFR, HNF4A, PARP1, CXCL8, ABCC3, CASP9, TNF, CLDN1, CA7, ABCC2, CYP3A4, IL1B, BCL2L1, CLDN7, SLC15A1, JUN, FURIN, MLH1, NPC1L1, VDR, MRPS7, MMP7, CDK2, CHEK1, NR1I2,
CLDN4, DPP4, SRC, PROM1, NQO1, MMP2, FN1, APOB, HDAC9, CCNB1, CDK4, TYMP, CD44, APC, MMP9, H2AX, NFKBIA, ALPG, ALPI, ALPP, TFF3, ALPL, MTOR, CDX1, CTNNB1,
PPARG, XIAP, MUC1, LCT, SLC36A1, SLC11A2, NTS, UGT1A1, MUC5B, TNFRSF10B, ODC1, HNF1A, GSTA1, UGT1A6, CEACAM5, SLC35A2, SMAD4, CFTR, SYNE1, PIGR, CYP1A1, STAT3, MSH2, FASLG, B3GAT2,
TF, CCL20, TGFB1, EPCAM, DNMT1, SLCO2B1, ICAM1, SLC16A1, GSTA2, FTH1, VIP, ALB, CDK1, GSTA4, PPIG, AXIN1, INS, IGF1R, GSTA3, UGT1A9, DNMT3B, AHR, CDC25C, NOX1, LPA,
VEGFA, SLC10A2, FTL, UGT1A10, PCNA, SELE, NR1H4, CAT, CEACAM1, TFRC, HDAC1, UGT1A8, TLR5, IGHV3-30, ERBB2, RAC1, CA9, LGR5, HIF1A, C19orf48P, RAC3, ABCC1, MAPK8, CEACAM6, LOX,
LGALS7, MUC3A, AURKB, MET, H3-7, HSPA4, H3-3B, H3-3A, GPX2, TLR4, SLC2A2, DIABLO, ABCC4, HEPH, GAST, CASP7, HSP90AA1, ZHX2, CSN1S1, MAPK3, PIK3CA, UGT1A5, MTTP, STAT1, FLT1,
UGT1A7, PXN, GSTP1, DEFB4A, UGT1A3, ENPP7, IFNA1, MAPK14, CCKBR, LTF, APOA1, PTEN, MYLK, SOD2, IL6, CDKN2A, GSK3B, TOB1, CDC42, AIFM1, IGF1, UGT1A4, ANPEP, EIF2AK3, MYC,
CAV1, MCRIP2, PTPA, NTSR1, SLC26A3, CLDN3, ABCA1, CDKN1B, FOS, CYBRD1, ZEB1, DNTT, SLC46A1, SLC5A6, CTNND1, TNFRSF1A, DPYD, SREBF2, PPARA, SLCO1B3, KDR, TRPV6, TSPO, ZBTB10, MVP,
PCSK6, KLF4, MIR145, TLR2, ATM, CRYZ, PCSK7, RGS19, DNAH8, CD55, LEF1, APOA4, GPX1, MYLK3, SLC25A26, GLB1, F2RL1, CDC25A, MGMT, ITGA2, FADD, GAPDH, CXCR4, SRSF1, TAP1,
SAT1, TIAM1, GPX4, DECR1, SLC40A1, CDH17, PLAU, NHERF2, ERBB3, MARVELD2, HNF1B, CD79A, NOXA1, JUP, CD86, AK6, TNIK, HMGCR, RNGTT, IL2, UPP1, PLK1, GATA6, SLC2A1, ACTB,
AXIN2, TCN2, FABP6, RBP2, XAF1, MSH6, TERT, PBK, TFF2, NR1I3, CSK, CSE1L, ACTG1, AREG, FABP2, BCL2L11, S100G, GSTT2, BIRC2, MX1, ERCC1, SLC22A1, AKR1B1, GSTT2B, NHERF1,
BCL2, CDK6, CXCL10, ST6GAL1, RHAG, SLC19A3, WNT3A, MUC12, IGFBP2, SP1, GPX5, ANG, ESR2, PRKDC, F2, TOLLIP, KRT20, RB1, SLCO1B1, HMOX1, IRF1, SLC2A5, CYP1A2, BIRC7, SCARB1,
ALOX5, TXN, HGF, STX3, HAMP, MGAT5, IL17C, TJP2, IGFBP7, BSG, CEL, ITGB4, KRT23, CYP24A1, KRT18, RELA, IGF2, MUC4, ESR1, PDCL2, EZR, TOP3A, CD24, SULT1A1, SLC6A6,
NFIB, KHSRP, ATF3, SMAD2, STAT6, TJP3, ENDOG, PTPN12, BECN1, CHKA, CDCP1, CBS, NUAK1, MSH3, SLC9A3, IL4, SLC39A4, SLC19A2, MIR21, CCND3, TXNRD1, PTPN13, SULT1A4, DACH1, FMNL2,
SEBOX, TNS4, PRDX5, CCL2, CBL, FOLR1, RUNX3, APAF1, HDAC2, SELENOS, IFNB1, PTGER4, IL1A, NFIA, TFIP11, ST14, APOC3, MYO5B, GSTM2, MUC6, TCF7L2, LAP3, MIR221, PTPRD, UGT2B7,
NOS2, PRODH, GDF15, SLC30A5, NFE2L2, FASN, LGALS3, SLFN12, SLCO1A2, NFIC, NFIX, KEAP1, NOD2, PDCD4, LGALS4, SENP2, HPGD, ITGA9, RXRA, TIMP1, GRPR, DDIT3, LY96, XRCC6, TIMP2,
LEP, DUT, PTPN11, SOAT2, ZNF304, FSCN1, LAMP1, TRMT9B, ETS1, CD4, F11R, S100A4, GPR35, SLC5A11, MAP4, SST, MIR192, HSPD1, FUT3, DKK4, IGFBP4, CXCL12, CSF2, DTX1, TFF1,
SLC23A1, MS4A12, ANXA2, ABCG8, KRT8, ITGB1, JAK2, LTBR, AURKA, IGFBP3, SMUG1, LALBA, EGR1, GRP, PSMC6, CALM3, SNX1, CALM2, CBLIF, TGFBR2, IGFBP6, CHPF, CDH22, CALM1, ITGB6,
BBC3, AKR1C1, STX2, IKBKB, MAPK9, HAS3, TLCD5, DHFR, PMS2, SULT1C3, KLF5, ILK, PRF1, CLDN8, DKK1, IL13, MIR215, PHB2, TLR3, NR3C1, ABCG5, XBP1, PDZK1, CASR, CYP27B1,
FPGS, ACSL5, SLC60A2, ELANE, TNFRSF10A, GADD45A, MIR32, VCAM1, ST3GAL1, VEGFC, HDAC8, PAK1, STX1A, UCK1, FGF7, VCL, UCKL1, MDM2, HPGDS, ATP7A, FGF19, EIF4EBP1, NOTCH1, ATF4, MYD88,
TK1, MMP10, PRDX1, MUC17, ADHFE1, FXYD3, CASP2, BIRC3, SLC30A1, CARD17P, CD58, SULT1A3, MGAM, HSP90B1, SPIDR, SLC16A5, PPARD, CTSD, CYP2D7, AKR1B10, OSGIN2, GLDN, CAPZA1, TSPAN8, MIR133B,
RARB, CASP4, EEA1, CYP2D6, SLC39A1, ACTA1, CDK2AP1, CYP1B1, HLA-A, BNIP3L, CRB3, UCK2, F3, SFN, LRRC25, CTSB, NOXO1, HFE, MMP1, BNIP3, UGT2B4, SPINK1, HDAC3, PMS1, CAMP,
HK2, CTU1, PLS1, FGFR2, GCSH, PCSK9, BCL9L, MFGE8, GSTA5, MRE11, SOCS3, SLC1A5, ADRA2A, TNFRSF12A, ANAPC10, M6PR, P2RY2, POR, PAOX, GUCY2C, UMPS, SLC26A6, SLC34A2, WIF1, SARS1,
YES1, FGF2, GATA5, BAK1, EPHB2, WEE1, RPS6KB1, MAN1A1, MEP1A, CLDN2, LPAR2, GPRASP3, DCK, CLIC1, CERS6, CDH2, CCR6, LRATD2, JUND, ST8SIA2, FBXO17, XPO1, MIR22, CAB39, SNAI1,
IFNGR1, AQP3, XAGE1B, TNNI3, TGM2, CREB1, HINT1, HPD, PNLIP, H4C3, H4C2, H4C1, H4C6, H4C5, H4C4, H4C12, H4C11, H4C9, H4C8, MSN, H4C15, H4C14, ZRANB1, H4C13, H4C16,
WNT5A, ABCB4, DNAJB7, CXADR, SLC25A16, TNS1, CGN, CYP2B6, SREK1IP1, PI3, NUP58, SYMPK, CYP2C19, GUK1, SESN1, NHERF4, MIR137, RBCK1, CANX, AMD1, LASP1, RHOB, TLR9, SELP, CDC25B,
SLCO3A1, CD320, HPSE, FGFR4, MAPT, TYRO3, RNASEH2A, DIS3, AKR1C2, TGFB2, CCNB1IP1, MAP7, GSR, TMEM8B, CASP6, EPHA2, NKD2, HBA1, HMGA2, ITGAL, BUB1B, B2M, ST3GAL3, SDC2, STARD7,
COMMD10, DLC1, GLI1, FOXM1, LGALS1, CYP2C9, MYLK4, RPUSD2, MAP2, IL32, HDAC11, CES1, HBA2, EIF4E, ENSA, BCL9, NCAM1, ATP8B1, ACE2, SLC6A4, AKT2, GUSB, FUT1, ITGB8, FOLR2,
TCFL5, AKR1C4, COL18A1, CD82, ATR, SLC31A1, CLEC19A, SYTL5, SUMF2, TNC, YWHAE, NPR1, SSUH2, SMPD1, FCGRT, SIRT1, REG4, SIAH1, GART, NMT1, TNFRSF10D, OLFM4, WNT1, SOX2, ROCK1,
IER5L, BMI1, GPR180, ABCC13, CXCL1, PKM, SNAP23, PRDM2, SMAD3, ARHGDIB, AKAP12, FZD10, SLC52A3, PINX1, LGALS3BP, ACE, ATF2, LRRC24, PLG, RET, GPR39, HBEGF, MIR31, RIN1, ITGB7,
PPP2CA, KCNN4, MTDH, RAD51, PKN1, GCG, SPN, USF1, MX2, PRKAR2B, INSR, PTPN1, PUF60, CDK15, PLCG1, SLC27A4, SPINT1, MARVELD3, MYO18B, SULT1C2, USF2, RPTOR, LAMP2, TCN1, ARHGEF1,
DUOX1, TRRAP, MIR214, ARSH, GLS, ENC1, CLDN5, ZSCAN18, C2orf68, RAD50, SLC30A4, ADSL, STC1, TRPV5, ATG16L1, ANAPC5, GLI2, PLAAT2, PGLYRP3, SLC29A1, LTB4R, GATA4, EIF2S1, HSD17B6, FRAT1,
GPLD1, SMS, IFNA2, CBR3, ANGPTL4, HECA, NDUFA13, CADM1, GRB2, GAL3ST2, RDX, PITRM1, KIAA0753, ZDHHC1, MAP3K20, PTK2, CD46, POU2AF3, BBS9, PLA2G1B, LGALS9, HSPA9, FEM1B, CHST5, RIPK1,
NUCLEOLIN, SELL, TP53TG3, KRT19, FHL2, PCCA, SAP30BP, HSD11B2, S100A10, TMSB4X, RAB8A, TM7SF3, IL22RA1, STXBP2, IP6K3, GOT2, PCBP4, ATIC, SATB1, SPHK1, MT2A, CES2, HNRNPM, HMX2, TAGLN,
FAM161B, CHFR, SP4, TRIB3, CD80, RGPD1, CHRDL1, IFNG, SPP1, APOA2, NBPF10, CFLAR, RNH1, REL, SELENOH, TPT1, EEF1A1, KLK14, MNX1, LYZ, ELAVL1, DVL1, BIK, ING1, TCF7,
ABCG1, ANXA4, SNCG, HMGB1, FUT2, SFRP2, TFB1M, CDC20, SULT1A2, DUOX2, NOTO, POF1B, BRCA1, CDSN, UGGT1, MFAP3L, GLS2, DEFB1, ATG5, ACTN4, CXCR2, ADCY2, SLFN11, CDC16, CTSS,
SORT1, ITGA6, SCGB1D1, ID2, PCDHGC3, CILK1, CDK7, UHRF1, FLOT1, SCNN1A, THBS1, ADA, CEACAM7, YBX1, CNR1, COLCA1, POU2AF2, GZMB, NR0B2, MELK, PCDHG@, CCNE1, FRMPD2, ELMO3, RAB22A,
SLC5A1, EIF3B, FAM133A, RPL29, CD63, DR1, SLC16A4, ROCK1P1, ATP2C1, ODAD3, ETV4, OGT, HSP90AB1, SGK1, GPR162, SERPINB1, TMPRSS4, TOX, SLC15A4, SULT2A1, ITGAV, CXCR1, SUMO1, ARL3, PTGES,
RALBP1, NFKBIE, MST1, CP, CDHR5, FOXF1, DNM2, PTHLH, TTYH2, HDGF, IL10, UFD1, CALR, B4GALNT2, RASSF1, IMP3, MAP1LC3B, CEMIP, ASCL2, GCLC, FGFR3, GADD45B, USP22, PATJ, CALU,
TUBB6, CPA1, TRIM41, STON1, SKP2, B3GALT5, MAP3K21, RAC2, CCNB2, AGR2, JAK1, FGF1, DYRK1B, VANGL1, NDRG1, IQGAP1, HSF1, MLKL, CA4, UBN1, ZEB2, MIR17, SDCBP2, MAP2K1, RECQL5,
CSGALNACT1, MAEL, PPP1R12A, EPHB4, IL15, SAMD14, TNFRSF9, SENP1, LDHA, NDRG2, IPCEF1, HLA-B, CASK, PYGB, DPY19L1, PYGL, SPANXB1, RAB6A, TKT, IRAK2, SLC10A3, PLS3, KAT5, GIPC2, AFAP1L2,
TNFRSF1B, PTP4A3, RPSA, MIR15B, IDO1, SEC23IP, UGT2B15, TUBA1A, EIF5A, REPS1, CHI3L1, PYGM, GAA, SLC6A1, TFB2M, LAMB2, TNFRSF6B, FUBP1, KIF11, MED8, RNASE1, TOP2B, TYR, MT1G, MIR27B,
ITGA1, RALA, SLCO6A1, SLC22A3, PPP1R15A, CIAPIN1, DHDH, BRD8, POLI, CD34, LDLR, PRAG1, RNASET2, LMNB1, ONECUT1, MMP3, P4HB, RIPK3, CTRL, LCN2, C3, SLC43A2, NDUFC2, DNMT3A, AKR1C3,
ABCB11, FGFR1, HGS, SDHAF2, SLC22A8, DICER1, PYY, MUTYH, IGF2R, NANOG, CLPP, ERVW-1, HK1, RELB, RNF26, RETNLB, SLC52A1, PTGS1, NR5A2, SMO, LIN28B, USP5, GTSE1, SCNN1G, ST3GAL4,
YPEL3, PRNP, KDM3A, YBX3, ASCC3, ANGPT2, CYP2C8, CDKN2B, THSD1, IL18, ZNF148, WNT2B, CALB1, UGT2A3, H3-4, RPS6, PTGDR, STK31, DSG2, KHDRBS1, PAK4, COPS5, BAG1, KDM4B, SDC1,
MDK, MGAT3, PDGFB, ATG7, DEFA6, APOE, IFT38, SREBF1, RHOA, NPM1, CCNG2, PYCR1, APOBEC1, RRM2, NOCT, DDR1, ZDHHC9, CYTH2, KLRK1, ENO1, CCK, ADAM17, CD59, MBL2, ADAM19,
ATF6, DGCR8, TEX2, APOL6, EPM2AIP1, LTA4H, CCND2, ITGA5, NANOS1, CYP26A1, EEF2, PON2, WSB2, SDF4, CD226, ABCC5, ACTN1, TBX1, APRT, PIK3R3, MTSS1, DNAJB8, TCF4, AP3S1, MYO6,
RCC1, ACO1, ALDH1A1, UGCG, CALB2, P2RY4, HSPA1A, ERN2, SFRP1, FHIT, CTNNA1, SLC13A2, CXCL5, SEMA3F, HDAC6, E2F3, BCKDHB, HNMT, UPRT, TWIST1, MYO9A, CENPF, CREBBP, HSPA8, FAM13A,
BOC, RBP1, EZH2, BCAT1, TPGS2, OMG, PTK6, LGALS8, RGCC, TCF12, MAP2K4, WDR81, UBE2Q1, UBE2Q2, ING5, ZNF703, BRAF, ING3, C1GALT1, BAG3, MIR26B, STRADB, GPA33, MCRS1, BTBD3,
LPAR5, LPAR4, PLEKHG6, CDC14B, RFC5, RNF125, TAF12, SEMA4F, NKD1, HHIP, HDAC4, UBE2H, SUFU, PGM1, EPHA1, RFC3, OSBPL1A, RFC4, MACC1, RAB2B, PSMA5, ATP2A3, ST6GALNAC1, SPINK4, TMPRSS15,
NEK2, TRAK1, TNFRSF19, PPP1R1C, TSLP, CTPS2, SRPK1, ABCA2, MPP3, DKK3, ITGA3, PODXL, GPR132, MAP3K1, RTEL1, GAL3ST4, BEST4, GAL3ST3, EMP1, VSIR, NUBP1, NSL1, GRK5, CHMP2A, FGF18,
GML, COX6B1, BRS3, ACKR3, MYBL2, DEAF1, MIR186, CCNY, CTHRC1, CARS1, RAB25, SIGLEC11, LMO7, ZBTB7A, TKTL1, AGFG1, KHK, ABCA10, DAP, MTO1, MARCKSL1, NPR2, STK3, PA2G4, GLI3,
ZFYVE9, GSTM5, MEX3D, TP73, CA3, KDM4D, ABCA9, RHOBTB1, SLC6A14, SNX18, GALNT1, PON3, SLC15A2, VASH2, PDGFRL, CLEC4G, ONECUT2, B4GALNT3, HEMGN, LCP1, KIF23, STK26, GAGE12G, NEK8, POMGNT1,
RALY, ABCA6, CPA5, MIER1, FCGR3A, POLR3D, AGO2, MYL12A, MTMR3, ABCA5, KIF15, TRAPPC4, GINS4, S100P, BARD1, PTP4A1, SEPTIN1, PSMD4, DNAJC10, CUX1, SLC5A5, AKT3, RARS2, SASH1, SH3PXD2A,
KLK6, MEPE, SPON2, RAN, RFC1, E2F4, FCGR1A, FOXO4, SLC9A1, EXTL3, ABCA8, VANGL2, LPO, IGHG1, S100A5, TIPIN, RAP1B, LRRC3B, HAS2, KIFC1, C1GALT1C1, SOS1, CEACAM8, PATZ1, GSN,
TRADD, ERCC3, PIK3CG, NCF4, PSMD10, CPSF6, ALDH4A1, CALD1, HNRNPK, RGS11, SLC39A14, HLA-C, CREB3L4, VAV1, UBA1, ARVCF, GLRX3, OXA1L, EPS8, ZBTB16, B4GALT1, SCIN, MAP3K9, ACAP1, SELPLG,
RPS19, BMF, ABO, EEF1D, RAP2A, YJU2B, BNIP2, VRK1, PSMB10, ANTXR1, TBPL1, CDK20, PAGE5, RAD17, RAB3IL1, PSAT1, TENT4A, SESN2, MGAT2, IL1R1, G3BP1, RPL39, DDX6, NNAT, CPLX1,
PALS1, NIPSNAP3B, RANGAP1, JAK3, CD164, MED17, ABCA7, PFAS, NLK, REPS2, JAG1, ELOVL4, BMPR2, NBL1, MMD, SCGB2A1, D2HGDH, LLGL2, TWNK, B4GALNT1, FYN, CACYBP, PSMB3, TPX2, KCNH6,
NBR1, CPLX2, DMBT1, SOX13, RPS27L, GPAM, MIR4315-2, MIR4315-1, IL18BP, DFFB, ATP1B1, CTSL, NAT1, ESRP1, TPM1, GINS2, QRSL1, SERPINB5, RAB2A, SMAD7, FZD7, CTNND2, GRIN3B, SMPD3, SHF,
CSF2RA, PRPS2, NOG, SLC8A2, CHD1L, ARTN, BMX, PARP2, KIF20B, HDC, BAMBI, GRIN1, H1-5, CHST14, PMEL, CCT8, MYB, NPTN, TUB, CNN1, TLE4, DNAJA4, ADAMTS15, TOM1L1, MIR93,
HOPX, TACR1, ARG2, IGHA1, THAP11, ITGAX, SYNJ2BP, CCNH, NLRP9, RP9, GUCY2F, SFRP5, NPPC, PIP4K2B, CYP2F1, PSD, TNFAIP3, CAMK2N2, POU2F1, CRABP1, CHSY1, IL22RA2, RBL2, SP3, SLC16A3,
HACD3, CXCL9, FUT4, EHD2, RUVBL2, CELF2, MCC, PTTG1, LGALS7B, HMGB2, MLLT1, RNF34, FBXO44, SAA2, MIRLET7E, ADAMTS18, SELENOW, ITGB2, MED25, PAQR3, RANBP2, WDR83, OR10A4, E2F8, NELL2,
SPANXA1, SPANXA2, EPS15, EIF3E, RFX5, CHSY3, TP53AIP1, SERTAD1, AP1M2, BAD, ST3GAL2, MYT1, ECRG4, BOK, PPAN, SAMD9L, SRM, XAGE2, FBXW11, AMBRA1, SLC6A13, TEX15, ADGRG6, AP2M1, EPB41L4A,
FBXL15, VCX, IK, TRPM1, VDAC1, VCX2, PCOLCE, H3C7, H3C8, H3C4, H3C12, H3C11, H3C2, ZBTB4, HYCC1, CTCF, VCX3B, PASK, USHBP1, CHD7, DOCK1, NEURL1, GNGT1, PLEKHO1, MED19,
VCX3A, PIK3C3, GIPC3, CDC73, TNFRSF25, LYPD3, CTSA, AHRR, SNPH, HELZ, PDCD2, CEACAM3, LGMN, MSI2, INSL6, NFE2L3, H3C6
